Gene list: CREB phosphorylation through the activation of CaMKII
Species: Homo sapiens
Database: Harmonizome dataset Reactome Pathways 2014
Link: http://www.reactome.org/PathwayBrowser/#/R-HSA-442729
Set type: pathway

Genes (15):
ACTN2, AKAP9, CALM1, CAMK2A, CAMK2B, CAMK2D, CAMK2G, CREB1, DLG4, GRIN1, GRIN2A, GRIN2B, GRIN2C, GRIN2D, NEFL
